# motile cilium

Organism: Mus musculus
Source: Gene Ontology annotations
Aspect: cellular component
Further genes annotated only to more specific terms: 321
Evidence codes: IBA biological aspect of ancestor; IC inferred by curator; IDA direct assay; IEA electronic annotation; IMP mutant phenotype; ISA sequence alignment; ISO sequence orthology; ISS sequence or structural similarity

A cilium which may have a variable arrangement of axonemal microtubules and also contains molecular motors. It may beat with a whip-like pattern that promotes cell motility or transport of fluids and other cells across a cell surface, such as on epithelial cells that line the lumenal ducts of various tissues; or they may display a distinct twirling motion that directs fluid flow asymmetrically across the cellular surface to affect asymmetric body plan organization. Motile cilia can be found in single as well as multiple copies per cell.

Genes annotated directly (66):
- Acta2 (actin alpha 2, smooth muscle, aorta): located in, IDA PMID:35087169
- Actl7a (actin-like 7a): located in, IDA (part of sperm) PMID:12672658
- Adcy10 (adenylate cyclase 10): colocalizes with, ISS; ISO
- Akap3 (A kinase anchor protein 3): located in, IDA (part of sperm) PMID:12606363; IEA
- Akap4 (A kinase anchor protein 4): located in, IDA PMID:9852104; IEA; ISO
- Anxa1 (annexin A1): located in, IDA PMID:17384087
- Arl13b (ADP-ribosylation factor-like 13B): is active in, IBA | located in, IDA (part of oviduct) PMID:24336288
- Bbs1 (Bardet-Biedl syndrome 1): located in, IMP PMID:18299575
- Bbs2 (Bardet-Biedl syndrome 2): is active in, IBA | located in, IMP PMID:18299575; IEA; ISO
- Bbs4 (Bardet-Biedl syndrome 4): located in, IMP PMID:18299575; IEA; ISO
- Cabs1 (calcium binding protein, spermatid specific 1): located in, IDA PMID:19208547; IEA
- Cabyr (calcium binding tyrosine phosphorylation regulated): located in, IDA PMID:12801634; ISS; IEA; ISO
- Camsap3 (calmodulin regulated spectrin-associated protein family, member 3): located in, IDA PMID:32482850
- Catsperg2 (cation channel sperm associated auxiliary subunit gamma 2): is active in, IBA | located in, IDA (part of sperm) PMID:19516020
- Ccdc40 (coiled-coil domain containing 40): is active in, IDA PMID:26387594
- Cd24a (CD24a antigen): located in, IDA PMID:35087169
- Cep20 (centrosomal protein 20): is active in, IBA | located in, IDA PMID:20551181
- Cep295nl (CEP295 N-terminal like): located in, IDA PMID:19706271
- Cep89 (centrosomal protein 89): located in, IDA PMID:23789104
- Cfap70 (cilia and flagella associated protein 70): is active in, IBA | located in, IDA PMID:30158508; IEA
- Dnah11 (dynein, axonemal, heavy chain 11): located in, IMP PMID:10556073; IEA; ISO
- Dnah2 (dynein, axonemal, heavy chain 2): located in, IDA (part of node) PMID:10330409; ISS; IEA; ISO
- Dnah9 (dynein, axonemal, heavy chain 9): located in, IEA; ISO
- Dnai4 (dynein axonemal intermediate chain 4): located in, IDA PMID:30060180
- Dnajb13 (DnaJ heat shock protein family (Hsp40) member B13): located in, IDA (part of spermatid) PMID:18247331; ISS; IEA; ISO
- Dnali1 (dynein, axonemal, light intermediate polypeptide 1): located in, IDA PMID:16496424; ISS; IEA; ISO
- Drc4 (dynein regulatory complex subunit 4): located in, IDA (part of oviduct) PMID:11751847; IDA (part of bronchus epithelium) PMID:11751847; IEA; ISO
- Drc7 (dynein regulatory complex subunit 7): is active in, IBA | located in, IEA
- Dync2h1 (dynein cytoplasmic 2 heavy chain 1): located in, IDA PMID:12802074; IEA
- Dync2li1 (dynein cytoplasmic 2 light intermediate chain 1): located in, IDA PMID:12802074
- Fsip1 (fibrous sheath-interacting protein 1): located in, IC PMID:12606363
- Fsip2 (fibrous sheath-interacting protein 2): located in, IC PMID:12606363
- Gapdhs (glyceraldehyde-3-phosphate dehydrogenase, spermatogenic): located in, IDA (part of sperm) PMID:15546993; ISO; IEA
- Gli2 (GLI-Kruppel family member GLI2): located in, IDA PMID:18590716
- Hif1a (hypoxia inducible factor 1, alpha subunit): located in, IDA PMID:11818497
- Ift172 (intraflagellar transport 172): located in, ISO PMID:17312020
- Ift20 (intraflagellar transport 20): located in, IDA (part of multiciliated epithelial cell; part of trachea epithelium) PMID:15337773
- Ift46 (intraflagellar transport 46): is active in, IBA | located in, IDA PMID:17312020; ISO PMID:17312020
- Ift88 (intraflagellar transport 88): located in, IDA (part of neural tube) PMID:18590716; IDA (part of gut endoderm) PMID:18590716; IEA
- Intu (inturned planar cell polarity protein): located in, IEA; ISO
- Iqcg (IQ motif containing G): located in, IDA PMID:24849454; IEA
- Iqub (IQ motif and ubiquitin domain containing): is active in, IBA | located in, IDA PMID:19706271
- Kif3a (kinesin family member 3A): located in, IDA (part of node) PMID:10330409
- Klc3 (kinesin light chain 3): located in, IDA (part of sperm) PMID:11319135
- Mak (male germ cell-associated kinase): located in, IDA (part of respiratory tract epithelial cell; part of nasal cavity epithelium) PMID:21148103
- Mkks (McKusick-Kaufman syndrome): located in, IMP PMID:18299575
- Mlf1 (myeloid leukemia factor 1): located in, IDA (part of multiciliated epithelial cell; part of trachea) PMID:23300604
- Nphp1 (nephronophthisis 1 (juvenile) homolog (human)): located in, ISS; ISO
- Odf4 (outer dense fiber of sperm tails 4): located in, IDA (part of sperm) PMID:12079992
- Oxct2b (3-oxoacid CoA transferase 2B): located in, ISA PMID:11756565
- Pafah1b1 (platelet-activating factor acetylhydrolase, isoform 1b, subunit 1): located in, IDA (part of ciliated epithelial cell; part of epithelial layer of oviduct) PMID:17314247; IDA (part of tracheal epithelial cell; part of trachea) PMID:17314247
- Pcnt (pericentrin (kendrin)): located in, IDA (part of multiciliated epithelial cell; part of trachea epithelium) PMID:15337773
- Pkd1 (polycystin 1, transient receptor potential channel interacting): located in, IDA (part of granulosa cell; part of ovary) PMID:15858826; IDA (part of granulosa cell; part of epithelial layer of oviduct) PMID:15858826
- Pkd2 (polycystin 2, transient receptor potential cation channel): located in, IDA (part of granulosa cell; part of ovary) PMID:15858826; IDA (part of granulosa cell; part of epithelial layer of oviduct) PMID:15858826
- Ropn1 (ropporin, rhophilin associated protein 1): is active in, IBA | located in, IEA; ISO
- Ropn1l (ropporin 1-like): is active in, IBA | located in, IDA (part of tracheal epithelial cell; part of trachea epithelium) PMID:22021175; IEA; ISO
- Rsph9 (radial spoke head 9 homolog (Chlamydomonas)): located in, IC PMID:19200523; IDA PMID:30383886
- Septin4 (septin 4): located in, IMP PMID:15737931; IEA
- Slc9c1 (solute carrier family 9, subfamily C (Na+-transporting carboxylic acid decarboxylase), member 1): located in, IDA PMID:14634667; IEA
- Sord (sorbitol dehydrogenase): located in, IDA PMID:18799757; IEA
- Spa17 (sperm autoantigenic protein 17): located in, IEA; ISO
- Spef1 (sperm flagellar 1): located in, IDA PMID:15979255; IEA
- Tsga10 (testis specific 10): is active in, IBA | located in, IDA PMID:14585816; IDA (part of sperm) PMID:16643851
- Tssk1 (testis-specific serine kinase 1): located in, IDA PMID:20729278; IEA
- Tssk4 (testis-specific serine kinase 4): located in, IDA PMID:20729278; IEA
- Wdr19 (WD repeat domain 19): located in, IDA PMID:16957054; IEA

Genes annotated directly: located in, ISS; IEA; ISO (4):
Brwd1, Dnah5, Rsph1, Scnn1a

Genes annotated directly: located in, IEA (93):
- Spata19 (spermatogenesis associated 19)
- Cfap58 (cilia and flagella associated protein 58)
- Ak7 (adenylate kinase 7)
- Cimap1b (ciliary microtubule associated protein 1B)
- Prkaca (protein kinase, cAMP dependent, catalytic, alpha)
- Dnah7a (dynein, axonemal, heavy chain 7A)
- Pramel1 (PRAME like 1)
- Pmfbp1 (polyamine modulated factor 1 binding protein 1)
- Cibar1 (CBY1 interacting BAR domain containing 1)
- Ift74 (intraflagellar transport 74)
- Dnhd1 (dynein heavy chain domain 1)
- Fhad1 (forkhead-associated phosphopeptide binding domain 1)
- Cfap251 (cilia and flagella associated protein 251)
- Garin2 (golgi associated RAB2 interactor 2)
- Dnah14 (dynein, axonemal, heavy chain 14)
- Cby3 (chibby family member 3)
- Spata6 (spermatogenesis associated 6)
- Ttll1 (tubulin tyrosine ligase-like 1)
- Septin12 (septin 12)
- Cfap43 (cilia and flagella associated protein 43)
- Rsph10b (radial spoke head 10 homolog B (Chlamydomonas))
- Lyzl6 (lysozyme-like 6)
- Spata3 (spermatogenesis associated 3)
- Ccdc181 (coiled-coil domain containing 181)
- Ak9 (adenylate kinase 9)
- Morn5 (MORN repeat containing 5)
- Dynlt4 (dynein light chain Tctex-type 4)
- Calm1 (calmodulin 1)
- Septin2 (septin 2)
- Nsun7 (NOL1/NOP2/Sun domain family, member 7)
- Spef2 (sperm flagellar 2)
- Cfap119 (cilia and flagella associated protein 119)
- Ccdc146 (coiled-coil domain containing 146)
- Drc2 (dynein regulatory complex subunit 2)
- Ccdc42 (coiled-coil domain containing 42)
- Pfkm (phosphofructokinase, muscle)
- Ccdc38 (coiled-coil domain containing 38)
- Septin7 (septin 7)
- Dnaaf19 (dynein axonemal assembly factor 19)
- Dnaaf11 (dynein axonemal assembly factor 11)
- Tppp2 (tubulin polymerization-promoting protein family member 2)
- Dnah12 (dynein, axonemal, heavy chain 12)
- Fscb (fibrous sheath CABYR binding protein)
- Drc5 (dynein regulatory complex subunit 5)
- Kif9 (kinesin family member 9)
- Nek5 (NIMA (never in mitosis gene a)-related expressed kinase 5)
- Drc3 (dynein regulatory complex subunit 3)
- Stard10 (StAR related lipid transfer domain containing 10)
- Dcdc2c (doublecortin domain containing 2C)
- Cfap36 (cilia and flagella associated protein 36)
- Dnah3 (dynein, axonemal, heavy chain 3)
- Efcab9 (EF-hand calcium binding domain 9)
- Mroh2b (maestro heat-like repeat family member 2B)
- Dnah7c (dynein, axonemal, heavy chain 7C)
- Septin10 (septin 10)
- Dnah6 (dynein, axonemal, heavy chain 6)
- Septin6 (septin 6)
- Cul3 (cullin 3)
- Ccdc34 (coiled-coil domain containing 34)
- Tcp11 (t-complex protein 11)
- Irgc (immunity related GTPase cinema)
- Cfap44 (cilia and flagella associated protein 44)
- Ttc29 (tetratricopeptide repeat domain 29)
- Cabcoco1 (ciliary associated calcium binding coiled-coil 1)
- Spag6 (sperm associated antigen 6)
- Spag6l (sperm associated antigen 6-like)
- Hydin (HYDIN, axonemal central pair apparatus protein)
- Odf1 (outer dense fiber of sperm tails 1)
- Qrich2 (glutamine rich 2)
- Tssk3 (testis-specific serine kinase 3)
- Cby1 (chibby family member 1, beta catenin antagonist)
- Zmynd12 (zinc finger, MYND domain containing 12)
- Cfap65 (cilia and flagella associated protein 65)
- Dnah1 (dynein, axonemal, heavy chain 1)
- Wdr64 (WD repeat domain 64)
- Mycbpap (MYCBP associated protein)
- Dnah7b (dynein, axonemal, heavy chain 7B)
- Dld (dihydrolipoamide dehydrogenase)
- Spag16 (sperm associated antigen 16)
- Cfap69 (cilia and flagella associated protein 69)
- Lyzl4 (lysozyme-like 4)
- Adgb (androglobin)
- Cimip4 (ciliary microtubule inner protein 4)
- Clxn (calaxin)
- Lrrc46 (leucine rich repeat containing 46)
- Flacc1 (flagellum associated containing coiled-coil domains 1)
- Pde1a (phosphodiesterase 1A, calmodulin-dependent)
- Cfap45 (cilia and flagella associated protein 45)
- Adam15 (ADAM metallopeptidase domain 15)
- Ct55 (cancer/testis antigen 55)
- Dnah17 (dynein, axonemal, heavy chain 17)
- Odf2 (outer dense fiber of sperm tails 2)
- Ift27 (intraflagellar transport 27)

Genes annotated directly: is active in, IBA (7):
Arl13a Catsperg1 Cfap161 Iqce Mns1 Ofd1 Wdr54

Genes annotated directly: located in, ISO (8):
Daam1 Havcr1 Saxo1 Tas2r120 Tas2r136 Timd2 Timd5 Timd6

Genes annotated directly: located in, ISS (6):
- Cfap73 (cilia and flagella associated protein 73)
- Cfap61 (cilia and flagella associated protein 61)
- Cfap300 (cilia and flagella associated protein 300)
- Cfap91 (cilia and flagella associated protein 91)
- Cfap100 (cilia and flagella associated protein 100)
- Cfap206 (cilia and flagella associated protein 206)

Shown not to apply (1):
- Dnaaf5 (dynein, axonemal assembly factor 5): located in, IDA PMID:25232951

Identifier: GO:0031514
Synonyms: motile cilia
Parent terms: is a cilium
Child terms with annotated genes: 9+0 motile cilium (6); 9+2 motile cilium (442)
